# Glossitis, Benign Migratory

Organism: Homo sapiens
Source: Harmonizome dataset DisGeNET Gene-Disease Associations
Set type: disease
Association: gene-disease associations curated from genetic association studies
Measurement: genetic association by data aggregation from genome-wide association and other genetic association studies

Genes (53):
PAM, SHCBP1, CXCL11, TNF, MMP9, IL6, LOC105375355, DCTN3, CDK5R1, HPGDS, MNAT1, FCN2, PRH1, IFNG, HLA-A, CDCA5, UBXN2B, HLA-B, CD8B, GCHFR, IL1B, IL23A, LRIT1, IL36RN, DYNC1H1,
PHB2, CXCL13, IL10, SLCO6A1, IL17A, GSTK1, CHP1, NUP37, TLR1, PRH2, CXCL10, HNRNPD, CCL3, CXCL8, HLA-C, EPHA5, CXCL9, CCL4, VEGFA, ANXA1, IL1A, EGF, CCNH, IL12A, SPRR2A,
CRP, CXCL1, MMP10

Link: https://www.disgenet.org/browser/0/1/0/C0017677
